Organism: Homo sapiens
Source: DGIdb

Targets (5):
- ATAD5 (ATPase family AAA domain containing 5): DTC
- BLM (BLM RecQ like helicase): DTC
- EHMT2 (euchromatic histone lysine methyltransferase 2): DTC
- SMN1 (survival of motor neuron 1, telomeric): DTC
- SMN2 (survival of motor neuron 2, centromeric): DTC

Compound: TCMDC-124585
